Organism: Arabidopsis thaliana
Source: AGRIS AtRegNet

Unconfirmed direct targets, PMID 23825216 (1):
HAK5

Transcription factor: AT3G61790
